# positive regulation of neutrophil activation

Organism: Macaca mulatta
Source: Gene Ontology annotations
Aspect: biological process
Evidence codes: IEA electronic annotation

Any process that activates or increases the frequency, rate or extent of neutrophil activation.

Genes annotated directly (1):
- PLPP6 (phospholipid phosphatase 6): involved in, IEA

Identifier: GO:1902565
Synonyms: up regulation of neutrophil activation; up-regulation of neutrophil activation; upregulation of neutrophil activation
Parent terms: is a positive regulation of leukocyte activation; is a regulation of neutrophil activation
Regulates: positively regulates neutrophil activation
